Organism: Canis lupus familiaris
Source: Gene Ontology annotations
Aspect: molecular function
Evidence codes: IBA biological aspect of ancestor; IEA electronic annotation

Genes annotated directly (5):
- BCKDK: enables, IEA
- PDK1: enables, IBA; IEA
- PDK2: enables, IBA; IEA
- PDK3: enables, IBA; IEA
- PDK4: enables, IEA; IBA

GO term: pyruvate dehydrogenase (acetyl-transferring) kinase activity
Catalysis of the reaction: ATP + L-seryl-[pyruvate dehydrogenase E1 alpha subunit] = ADP + H+ + O-phospho-L-seryl-[pyruvate dehydrogenase E1 alpha subunit].
Identifier: GO:0004740
Parent terms: is a protein serine/threonine kinase activity
